Disease: ovarian dysgenesis 4
Species: Mus musculus
Database: Alliance of Genome Resources disease annotations
Description: A 46 XX gonadal dysgenesis that has material basis in homozygous mutation in the MCM9 gene on chromosome 6q22.
Identifier: DOID:0080496
Synonyms: 46,XX OVARIAN DYSGENESIS-SHORT STATURE SYNDROME; ODG4
Parent terms: is a autosomal recessive disease; is a 46 XX gonadal dysgenesis
Evidence codes: IEA electronic annotation

Associated genes (1):
- Mcm9 (minichromosome maintenance 9 homologous recombination repair factor): implicated via orthology, IEA based on MCM9 (Hsa)
